Organism: Drosophila melanogaster
Source: FlyBase phenotype annotations (phenotypic class, or the anatomical structure affected)

Genes whose perturbation gives this phenotype (3):
- oc (ocelliless): oc<9> PMID:1997208
- sim (single-minded): sim<2> PMID:1997208
- sli (slit): sli<2> PMID:1997208

Phenotype: larval lateral VUM motor neuron of abdominal 1 neuromere
Larval lateral VUM motor neuron with its soma in the abdominal 1 neuromere. It forms type II synapses to a muscle cell of abdominal 1 lateral transverse muscle 1 and a muscle cell of abdominal 1 lateral transverse muscle 3 and a muscle cell of abdominal 1 lateral oblique muscle 1 and a muscle cell of abdominal 1 lateral transverse muscle 4 and a abdominal 1 segment border muscle cell and a muscle cell of abdominal 1 lateral transverse muscle 2.
Identifier: FBbt:00002256
Synonyms: A1 lateral VUM MN; A1 MNSNa-II; abdominal 1 lateral VUM MN; abdominal 1 lateral VUM motor neuron; abdominal 1 MNSNa-II; abdominal 1 VUM3 neuron
Parent terms: is a larval abdominal 1 neuron; is a larval A1-7-innervating lateral VUM motor neuron
